microRNA set: ENAH
Species: Homo sapiens
Database: miEAA, NPInter mature

microRNAs (32):
hsa-miR-128-3p, hsa-miR-208b-3p, hsa-miR-1224-3p, hsa-miR-422a, hsa-miR-181b-3p, hsa-miR-27a-3p, hsa-miR-181d-5p, hsa-miR-375-3p, hsa-miR-136-3p, hsa-miR-93-3p, hsa-miR-378c, hsa-miR-27b-3p, hsa-miR-208a-3p, hsa-miR-377-3p, hsa-miR-493-5p, hsa-miR-378i, hsa-miR-149-3p, hsa-miR-4262, hsa-miR-193b-3p, hsa-miR-216a-3p, hsa-miR-499a-3p, hsa-miR-181b-5p, hsa-miR-6088, hsa-miR-202-3p, hsa-miR-143-3p,
hsa-miR-3681-3p, hsa-miR-4770, hsa-miR-382-3p, hsa-miR-181c-3p, hsa-miR-378a-5p, hsa-miR-181a-3p, hsa-miR-493-3p
